Organism: Mus musculus
Source: miEAA, NPInter precursor

microRNAs (2):
mmu-mir-27b, mmu-mir-27a

microRNA set: NONMMUG041210
